Organism: Homo sapiens
Source: Enrichr library Rummagene kinases
Set type: gene sets mined from supplementary tables of open-access papers
Resource: https://rummagene.com/

Genes (121):
RRBP1 MAP3K6 PTBP1 SUGCT TRANK1 LRRFIP2 SLBP WDR47 BBX SLC71A2 DSTN TACC3 DCLK3 FAM228B WDTC1 PRTN3 KIAA1217 FGR WASF2 EMX2 SNX5 KANK4 TMEM167B DYNLRB2 KHDRBS2
PPP2R3C PRORP SBF2 ADRB2 VGLL2 ITSN2 RAB11FIP2 DMXL2 SYPL1 TMEM129 PFN4 GLDN METTL25 NIPAL1 FOXO3 HS3ST4 PGAP1 CHPT1 EEIG1 GPR3 SNX3 FAM228A NSD2 USP10 MGME1
TOP1 SYCP3 SYN3 EXT1 R3HDM4 GOLGA4 SLC9A1 TFRC FAM204A CNGA1 CD164L2 HDGFL2 MYBPC1 PIP5KL1 INSL6 NFXL1 CHAF1A ANKDD1B TAF13 SERTM1 TIMP3 ELANE CELSR2 INSM2 JAK2
LTBP1 EYA3 BANF2 PSMA5 SLC35G2 AHDC1 FAM177A1 ST6GALNAC4 RIMS2 AFG1L SH3TC2 PIP4K2A KLHL36 MED16 SORT1 PTCH1 PLIN4 ST6GALNAC6 ERC2 LETM1 C1D NCK1 UBXN6 PLIN5 ELAPOR1
PTAFR AK1 OVOL2 CNTN4 MYBPHL MYH10 FAM20B DPM2 TMEM222 TMCC1 RALGAPA1 CORIN SYTL1 TOR3A OR4A15 PLPPR3 ITGA9 POLK ROS1 FGFR3 CFD

Gene set: PMC9196905-DataSheet1.xlsx-Table S6-Supplementary Table 6 A Summary Of Genes From CLR And Θπ In Xiangxi Cattle DCLK3
Study: PMC9196905
